Organism: Homo sapiens
Source: Alliance of Genome Resources disease annotations
Evidence codes: IAGP association of genotype and phenotype

Associated genes (1):
- SLC12A2 (solute carrier family 12 member 2): implicated, IAGP

Disease: autosomal dominant nonsyndromic deafness 78
An autosomal dominant nonsyndromic deafness characterized by congenital onset of profound bilateral sensorineural hearing loss affecting all frequencies that has material basis in heterozygous mutation in the carboxy-terminal domain of the SLC12A2 gene on chromosome 5q23.3.
Identifier: DOID:0112159
Synonyms: autosomal dominant deafness 78; DFNA78; HEARING LOSS, AUTOSOMAL DOMINANT 78
Parent terms: is a autosomal dominant nonsyndromic deafness
